Organism: Homo sapiens
Source: Harmonizome dataset GO Molecular Function Annotations 2023
Set type: molecular function
Association: gene-molecular function associations from curated gene annotations
Measurement: association by literature curation

Genes (16):
ELAC1, ELAC2, POP1, POP4, POP5, POP7, PRORP, RPP14, RPP21, RPP25, RPP30, RPP38, RPP40, TSEN2, TSEN34, TSEN54

Gene list: tRNA-specific ribonuclease activity
Catalysis of the hydrolysis of phosphodiester bonds in tRNA molecules. (Gene Ontology, GO_0004549)
Link: http://amigo.geneontology.org/amigo/term/GO:0004549
